Organism: Danio rerio
Source: Gene Ontology annotations
Aspect: cellular component
Evidence codes: EXP inferred from experiment; IBA biological aspect of ancestor; IDA direct assay; IEA electronic annotation; ISS sequence or structural similarity

Genes annotated directly (15):
- slc40a1 (solute carrier family 40 member 1): is active in, IBA | located in, ISS; IEA
- slc46a1 (solute carrier family 46 member 1): is active in, ISS | located in, ISS; IEA
- slc16a10 (solute carrier family 16 member 10): is active in, IBA | located in, ISS; IEA
- slc12a2 (solute carrier family 12 member 2): located in, IDA PMID:19633174; IEA
- llgl1 (LLGL scribble cell polarity complex component 1): located in, IDA PMID:22492354
- dlg1a (discs large MAGUK scaffold protein 1a): is active in, IBA | located in, ISS
- tomt (transmembrane O-methyltransferase): located in, IDA PMID:28534737; IEA
- c5ar1 (complement C5a receptor 1): located in, ISS
- pdzd11 (PDZ domain containing 11): is active in, IBA | located in, ISS
- dlg1b (discs large MAGUK scaffold protein 1b): is active in, IBA | located in, ISS
- epcam (epithelial cell adhesion molecule): located in, IDA PMID:19609345
- pkd2 (polycystic kidney disease 2): located in, EXP PMID:16943304; IDA PMID:18417723; IDA PMID:18701462; IEA
- ctbp2l (C-terminal binding protein 2, like): located in, IDA PMID:20809954
- cxadr (CXADR cell adhesion molecule): is active in, IBA | located in, ISS; IEA
- slc4a2a (solute carrier family 4 member 2a): is active in, IBA | located in, IDA PMID:15914778

Genes annotated directly: is active in, IBA (24):
- abcc3 (ATP-binding cassette, sub-family C (CFTR/MRP), member 3)
- abcc6a (ATP binding cassette subfamily C member 6a)
- abcc6b.2 (ATP binding cassette subfamily C member 6b, tandem duplicate 2)
- aqp10b (aquaporin 10b)
- bsnd (barttin CLCNK type accessory subunit beta)
- cd44a (CD44 molecule (IN blood group) a)
- cd44b (CD44 molecule (IN blood group) b)
- cftr (CF transmembrane conductance regulator)
- erbin (erbb2 interacting protein)
- lrrc7 (leucine rich repeat containing 7)
- scrib (scribble planar cell polarity protein)
- si:dkey-202g17.3 (si:dkey-202g17.3)
- slc10a1 (solute carrier family 10 member 1)
- slc16a5a (solute carrier family 16 member 5a)
- slc19a1 (solute carrier family 19 member 1)
- slc2a1b (solute carrier family 2 member 1b)
- slc2a3a (solute carrier family 2 member 3a)
- slc3a2a (solute carrier family 3 member 2a)
- slco1d1 (solute carrier organic anion transporter family, member 1D1)
- slco1f2 (solute carrier organic anion transporter family, member 1F2)
- slco1f4 (solute carrier organic anion transporter family, member 1F4)
- slco3a1a (solute carrier organic anion transporter family member 3A1a)
- slco3a1b (solute carrier organic anion transporter family member 3A1b)
- slco5a1a (solute carrier organic anion transporter family member 5A1a)

Genes annotated directly: located in, ISS; IEA (8):
dstyk, slc39a14, alpk2, slc39a5, otofa, slc16a12b, slc22a6l, slc41a1

Genes annotated directly: located in, IEA (45):
abcc10, abcc12, abcc4, anxa1a, aqp4, bsg, gper1, kcnq1.1, kcnq1.2, lin7b, nod1, otofb, palm1a, palm1b, plpp3, rhbg, si:ch1073-513e17.1, si:ch211-132f19.7, si:dkey-118k5.3, si:dkey-206f10.1, slc16a12a, slc16a1b, slc16a6a, slc16a6b, slc16a7,
slc16a8, slc17a5, slc29a1b, slc29a4a, slc31a1, slc43a2b, slc4a10a, slc4a10b, slc4a4a, slc4a5a, slc4a5b, slc4a8, slc51a, slc5a3a, slc5a3b, slc7a8a, slc7a8b, slc9a1a, wu:fb13g09, zgc:165507

Genes annotated directly: is active in, IBA | located in, IEA (5):
- slc4a4b (solute carrier family 4 member 4b)
- slc4a7 (solute carrier family 4 member 7)
- slc29a2 (solute carrier family 29 member 2)
- slc16a3a (solute carrier family 16 member 3a)
- lin7a (lin-7 cell polarity scaffold A)

GO term: basolateral plasma membrane
The region of the plasma membrane that includes the basal end and sides of the cell. Often used in reference to animal polarized epithelial membranes, where the basal membrane is the part attached to the extracellular matrix, or in plant cells, where the basal membrane is defined with respect to the zygotic axis.
Identifier: GO:0016323
Parent terms: is a plasma membrane region; part of basal plasma membrane
